Organism: Homo sapiens
Source: Harmonizome dataset COMPARTMENTS Text-mining Protein Localization Evidence Scores 2025
Set type: cellular component
Association: protein-cellular component associations from automated text-mining of biomedical literature
Measurement: association by text-mining

Genes (462):
WDR77, PRMT5, RIOK1, CLNS1A, CHTOP, COPRS, SNRPD3, PRMT7, LSM2, PRMT1, GEMIN2, SNRPB, MTAP, SNRPD2, SRFBP1, SNRPE, PRMT6, PRMT8, ZNF326, PRMT2, GEMIN5, ERH, GEMIN8, CARM1, MAGOHB,
H4C7, VIRMA, H4C15, TDRD6, LIN9, COIL, GEMIN7, TDRD1, LSM10, PRMT3, SLMAP, DYDC1, METTL14, WTAP, METTL3, LSM11, SMN1, RPS10, AREG, DNAJC5, RIOK2, TDRD3, LSM4, TET1, SMN2,
GEMIN6, SMG7, RBM15, MDM4, TDRKH, TXNL4B, DDX20, RIOK3, CTDP1, PIWIL1, GEMIN4, CBLL1, SMNDC1, PIWIL4, TP53, E2F1, H2AC20, H2AC19, ZC3H13, G3BP2, MYC, RPL7L1, OBI1, SNRPC, HNRNPC,
TRIML2, AKT3, ALKBH5, WDR5, LRP12, TRNAU1AP, FTO, HNRNPA1, TSR1, UPF1, TDRD12, GIGYF1, RBM8A, NOB1, NME1, EGFR, NOAZFP, SMU1, HNRNPH1, RPL3L, MAPK4, LSM3, PATL1, PPHLN1, ESR1,
LSM8, LSM5, TCERG1, TASOR, KHDRBS1, SNRPN, UPF3A, SUPT5H, OTUD6B, BYSL, RNF17, MAT2A, PRMT9, AVEN, BRWD3, CDK6, SNRNP40, SNRPA, H3-5, H3-4, SF3B4, HNRNPDL, SNRPG, CDKN2A, PPP1CC,
LSM6, SF3B2, ZNF598, KMT5A, H1-2, SETD7, TET3, H3C7, DNAJC22, SF3A1, DPEP2, H3-7, PIWIL2, H3C13, SRSF2, EWSR1, SNRPF, SF3B5, HNRNPAB, AKT1, SRP72, TDRD7, EZH2, MYCN, SRP14,
EIF4E, CCND2, RNF6, REPIN1, KAT5, ASH1L, PPM1B, CDK4, EHMT2, YTHDF3, PCBD1, FUS, LSM1, YTHDC1, RPS26, IDH1, CCNE1, LZTR1, SUZ12, RBM5, TSLIG3A, NCDN, SMG5, BRAF, KMT5C,
PPP1CB, ALKBH1, FBXO6, ZNF579, YBX1, SRSF1, U2AF2, SLCO6A1, EIF3M, LTV1, KMT5B, G3BP1, ZNF224, KDM1A, ST3GAL6, RPS2, EIF4A3, DNMT3A, TASOR2, CCND1, LSM7, GAPDH, TRA2B, GPATCH3, MTOR,
MSL2, RUVBL1, PHAX, SRP19, FBL, DNMT1, SSC4D, TOPORS, SRSF3, PMPCA, SELENOT, CDK2, PTEN, SNRNP70, EEFSEC, PSMA1, SART3, SECISBP2, KLF14, GTF2F1, NUFIP1, SHARPIN, FMR1, CAPRIN1, METTL1,
PSMA4, MSRB1, MDM2, RUVBL2, UPF2, P2RX5, SND1, MTDH, RPS3, EIF4E2, RBM48, UPF3B, EPB41L3, TUBA1A, SLX9, FBXO24, TSPYL4, TET2, GMPR2, PSME3IP1, PRDM1, PSMA5, HNRNPA2B1, HRH4, PIK3CA,
POTEF, PHF1, FXR1, PIK3CG, CPSF7, CCNA2, RELL2, EFHB, TUBA3E, AGO1, TUBAL3, MYO15B, RAD23A, TRIM28, H3-3B, SETDB1, PABPC1, PDCD4, RBM23, SMARCA4, DNAAF2, PLRG1, SETD1A, DDX39B, CPSF6,
XPO1, JDP2, EGF, RRP12, KHDC4, EIF1AD, PIK3CB, RBM39, FAF1, CLSTN1, SMG1, NPM1, CENPV, NUAK1, SMG6, LCE1C, FXR2, CCNA1, SETD2, TUBA3D, PPP1R10, RUFY2, FBLL1, NHEJ1, TUBA8,
NDUFS6, PRPSAP2, CSTF1, CCT5, MEN1, U2AF1, RBM3, PRPF31, SMYD3, TUBA4A, TRA2A, KLK10, PXDNL, PXDN, TIMM50, RUNX1, CCDC59, MGMT, DNAH8, HRH3, SUV39H1, PRP4K, TCHP, FOXD1, SRSF10,
KHDRBS2, ALYREF, RPL13A, AHCY, LIN28B, YTHDF2, CHEK2, METTL21A, SUV39H2, NCOA4, STUB1, JUN, DROSHA, TUBA1C, TDRD9, HSPBP1, RBM26, CREB3L1, HNRNPF, SREBF1, JMJD6, THRAP3, ZPR1, CWC22, DCP1A,
RCOR1, MAEL, SP6, STAU2, ATRX, PRG2, BTG2, TUBA1B, FOXM1, LARP1, RAD9A, RBM17, SRPK1, SUPT4H1, MYL6, HSP90AA1, METTL16, DHX9, VCX3A, PNRC1, CDCA3, CSNK2A2, KAT2A, MAP2K1, MTREX,
METTL4, NOC4L, XRCC5, DHX38, SMIM44, FBF1, HNRNPK, REST, ZNHIT2, SOX2, ATM, MAD1L1, SRP9, CDK1, TOP1, NANOG, PPP1R12A, GNL2, BRCA1, FBXW7, CPSF1, MRPL54, GAR1, LSM14A, HNRNPU,
VASP, NOBOX, MAFB, TP53BP1, MRPL55, NUDT6, H3Y2, NFKB1, MRPS11, DDX39A, FBXO11, CCT7, TPI1, CTNNB1, DDX23, CENPF, SMPDL3A, KHDRBS3, FAT3, NR4A1AS, CDPF1, PRPF39, NUDT21, PTCH1, TCF21,
AKAP9, NUDT19, YTHDF1, PNN, RSAD2, PDGFRA, AURKA, MEPCE, XRCC6, FOXP1, XRCC4, FOCAD, SERBP1, ELAVL4, CDC5L, SRC, DAPK3, GSK3B, SLCO5A1, SRPK2, FOS, PRKDC, DHX34, P2RX1, RBM10,
MRPS9, CDK19, U2SURP, NCOA3, PRDX2, MDC1, KLF4, RNASE1, SNRNP27, PABPN1, SRSF9, FBXO10

Set: Methylosome
A large (20 S) protein complex that possesses protein arginine methyltransferase activity and modifies specific arginines to dimethylarginines in the arginine- and glycine-rich domains of several spliceosomal Sm proteins, thereby targeting these proteins to the survival of motor neurons (SMN) complex for assembly into small nuclear ribonucleoprotein (snRNP) core particles. Proteins found in the methylosome include the methyltransferase JBP1 (PRMT5), pICln (CLNS1A), MEP50 (WDR77), and unmethylated forms of SM proteins that have RG domains. (Gene Ontology, GO_0034709)
Link: http://amigo.geneontology.org/amigo/term/GO:0034709
